Organism: Xenopus laevis
Source: Xenbase phenotype annotations

Genes whose perturbation gives this phenotype (1):
- rab7a.L (RAB7A, member RAS oncogene family L homeolog): morpholino injection PMID:34096568

Phenotype: abnormal dorsal fin
Abnormality of dorsal fin.
Identifier: XPO:0100690
Synonyms: abnormality of dorsal fin
